Gene set: cardiomegaly
Species: Homo sapiens
Database: Harmonizome dataset GAD Gene-Disease Associations
Association: gene-disease associations curated from genetic association studies
Measurement: genetic association by data aggregation from genome-wide association and other genetic association studies

Genes (17):
- NAV3 (neuron navigator 3)
- MIR99AHG (mir-99a-let-7c cluster host gene)
- FGF1 (fibroblast growth factor 1)
- TFB1M (transcription factor B1, mitochondrial)
- TFB2M (transcription factor B2, mitochondrial)
- LMNTD1 (lamin tail domain containing 1)
- FAT3 (FAT atypical cadherin 3)
- MEF2C (myocyte enhancer factor 2C)
- TFAM (transcription factor A, mitochondrial)
- ESRRG (estrogen related receptor gamma)
- RAF1 (Raf-1 proto-oncogene, serine/threonine kinase)
- PARVA (parvin alpha)
- COL17A1 (collagen type XVII alpha 1 chain)
- AEBP2 (AE binding protein 2)
- EBF1 (EBF transcription factor 1)
- PHF11 (PHD finger protein 11)
- ST3GAL1 (ST3 beta-galactoside alpha-2,3-sialyltransferase 1)
